# Hansen's disease

Organism: Homo sapiens
Source: Enrichr library Rare Diseases GeneRIF ARCHS4 Predictions
Set type: genes associated with a disease
Resource: https://www.ncbi.nlm.nih.gov/gene/about-generif

Genes (200):
RPS6KA1, CD300LB, ACSL1, LILRB3, NFKB2, CYTH4, NINJ1, DHX58, PLBD1, TNFRSF14, MYO1F, IFNGR2, MYD88, FCGR2C, ITGAX, GMIP, ZDHHC18, SIGLEC14, ARRB2, NCF4, EMILIN2, ARHGAP30, SLC15A3, TNFRSF1B, STAT6,
LITAF, SPI1, PLCB2, NPL, TRIM25, GNAI2, AQP9, DOCK2, RELB, SIGLEC5, CD68, NFAM1, LILRB4, PRKCD, PSTPIP1, GPSM3, ADGRE2, EVI2B, VSIR, BCL3, NOD2, FMNL1, MYO9B, SLC43A2, AOAH,
LGALS9, ARHGAP4, EHBP1L1, HK3, DPEP2, TNIP1, PARP10, LRRC25, CASP4, FCER1G, ARHGAP27, ZC3H12A, HCK, TMEM127, APBB1IP, SIRPA, NCF1C, ADAM8, RNF149, GRK2, EHD1, PARP14, AKNA, CCR5, CTSZ,
PILRA, PLEKHO1, CCR1, MGAT1, NCF1, VAV1, TLR2, PTPN6, RHOG, CYBB, NCF2, SQOR, TYMP, PPP1R18, SH3BP1, PARP12, AP5B1, ADA2, IRF9, UNC93B1, IRF1, SELPLG, FGL2, STX11, ITGAM,
HLA-B, HLA-A, HCLS1, GRN, IFI30, SAMHD1, KLF13, PTPRC, HLA-E, OSCAR, PIK3R5, PIK3CD, TBXAS1, TLR8, MOB3A, IL6R, LILRB1, MAN2B1, PTAFR, ELL, TLR4, ADGRE5, IRF5, MPEG1, FCGR3A,
CYTH1, ALOX5, LCP1, SMAP2, CORO1A, NADK, FCGRT, APOL6, NCF1B, JAML, CLEC7A, C3AR1, FPR2, ARAP1, STK40, NBEAL2, TYROBP, RASSF5, SIGLEC9, SIRPB1, NCKAP1L, HLA-C, SIRPB2, TAP1, ABTB1,
CSK, ARHGAP9, CYBA, LILRA6, VASP, IL17RA, STXBP2, PIK3AP1, IL10RA, PARVG, SECTM1, TNFAIP2, CTSS, ELF4, EFHD2, MX2, WIPF1, IGSF6, LAPTM5, FPR1, ARHGAP25, CD53, APOBR, CFP, CDC42SE1,
RIN3, CD4, MYO1G, PPM1M, FGR, NLRC5, ADCY7, GBP2, CSF2RB, SBNO2, LCP2, DOCK8, RNF19B, LYN, CLEC4E, PLEKHO2, WAS, C5AR1, LILRB2, LSP1, TGFB1, ARHGAP45, PTPRE, TCIRG1, THEMIS2
